Angiotensin_II-stimulated_signaling_through_G_proteins_and_beta-arrestin
Rattus norvegicus, PANTHER Pathway, Enrichment Map gene sets

Identifier: P05911
Note: members projected from human orthologs

Genes (32):
- Gng8 (G protein subunit gamma 8)
- Arrb1 (arrestin, beta 1)
- Gng11 (G protein subunit gamma 11)
- Mapk3 (mitogen activated protein kinase 3)
- Gng3 (G protein subunit gamma 3)
- Arrb2 (arrestin, beta 2)
- Itpr3 (inositol 1,4,5-trisphosphate receptor, type 3)
- Gng7 (G protein subunit gamma 7)
- Gnb2 (G protein subunit beta 2)
- Plcb3 (phospholipase C beta 3)
- Grk3 (G protein-coupled receptor kinase 3)
- Mapk1 (mitogen activated protein kinase 1)
- Map2k2 (mitogen activated protein kinase kinase 2)
- Gngt2 (G protein subunit gamma transducin 2)
- Gnb5 (G protein subunit beta 5)
- Agt (angiotensinogen)
- Prkca (protein kinase C, alpha)
- Map2k1 (mitogen activated protein kinase kinase 1)
- Agtr1a (angiotensin II receptor, type 1a)
- Gnb3 (G protein subunit beta 3)
- Gnb4 (G protein subunit beta 4)
- Gnb1 (G protein subunit beta 1)
- Plcb2 (phospholipase C, beta 2)
- Plcb1 (phospholipase C beta 1)
- Gnaq (G protein subunit alpha q)
- Itpr1 (inositol 1,4,5-trisphosphate receptor, type 1)
- Grk2 (G protein-coupled receptor kinase 2)
- Elk1 (ETS transcription factor ELK1)
- Raf1 (Raf-1 proto-oncogene, serine/threonine kinase)
- Gng10 (G protein subunit gamma 10)
- Egr1 (early growth response 1)
- Itpr2 (inositol 1,4,5-trisphosphate receptor, type 2)
